Organism: Homo sapiens
Source: ChEA3 tissue library, ovary
Content: genes co-expressed with the factor in samples of this tissue

Co-expressed genes (300):
IGHV1-18 IL2RG IGLC3 IGKC GIMAP4 IGKV2D-28 GZMK IFI30 IGLV1-40 MS4A4A FCER1G VAMP5 CD4 IGHGP C1QB CD38 PLEK IGLC1 IGKV1-5 TRAC CCL3 FCGR1A RNASE1 GIMAP7 TRBC2
ADA2 TAGAP CCL4L2 HCST RGS1 IGKV3D-20 CD74 IFNG CCL4 LY86 LYZ CXCL9 IGHV3-23 IGSF6 GPR183 IGLV2-8 LILRB4 RNASE6 IGLC2 IGHG3 C1orf162 IGHV3-43 LCP2 C1QC CTSS
IGHV2-5 IGKV4-1 HLA-DQB1 IGLV2-11 CCL3L1 IGHV4-59 IGHV1-69-2 KLHL6 IGKV3-11 TENT5C IGLV1-44 ITM2A DERL3 IGLL5 IGLC4 CASP1 IGLV3-21 CCL3L3 GPNMB HLA-DMA HLA-DPB1 CD14 C1QA SERPING1 APOL3
CCL18 IGLV2-14 IGHV3-53 IGKV1-17 IGKV1-39 SLAMF8 IGKV3-20 PIM2 CH25H CSF1R TASL HLA-DPA1 MZB1 IGKV1-33 GPR84 PLA1A EVI2B SAMSN1 PECAM1 VSIG4 TYROBP FCGR1CP FCGR2B LAPTM5 CD53
HIGD1B IGKV1OR2-11 IGKV1OR2-9 CCL2 CHRNA6 PTPRC SP110 IGHV1-3 IGKV1-6 IGKV1-16 CAPSL GIMAP5 IGHV3-7 NFATC2 IGKV1D-33 C5AR1 IGLV3-1 AD000671.6 IGLV2-23 CTSW XXBAC-BCX360G3.2 XXBAC-BPG554J19.2 ACTBP6 CCL5 FCGR3A
TRAV8-6 ITGB7 TRDV1 RP11-352E6.2 IGHG4 AIF1 IGKV1D-43 IBSP IGHV3-71 IL2RB CYBB CCL8 IGHV1OR15-4 RP11-361C13.1 IGHV3-66 CD3E PTAFR CCRL2 AC233755.2 IGKV1-9 PDE4B SLC31A2 CD79A IGHV3-33 BTK
TMIGD3 IGHJ3 HLA-DOB IGLV3-19 PHACTR1 TRAV38-2DV8 GZMA OLFML3 HNRNPA1P70 IGHG1 CLEC2B IGHV2-70 ENPP2 IGHV2-26 IGHJ4 FOLR2 MSR1 TRAV9-2 MS4A6A NLRP3 IL10 ADGRF5 IGKV1OR22-1 IGHV4-39 CLEC5A
GBP2 IGHV1-46 RASSF4 CD83 IGHV1-24 ADAMDEC1 PSMB9 IGKJ4 IGHV1OR16-1 CLU IGHV4-61 BPIFB3 OLFM3 DYNLT5 IGKV3D-15 FAM216B IGKV1D-39 TP53TG3GP TRGV10 IGKJ2 CH17-60O17.5 IKZF1 SPATS1 TEKT1 IFITM3
AOAH ISG20 IGHV1OR15-9 IGKV1OR2-3 FPR3 RP11-407N17.3 IGHV4-4 RP11-12A2.1 PILRA IGHV3-74 CXCL13 ALOX5AP LGALS9 IGKJ5 IGLJ3 LCP1 RP11-302M6.4 IGHG2 CHCT1 CD3D TRAV29DV5 BLNK FGL2 CD86 IGKV6-21
GNLY CD68 MEF2C IGKV7-3 HLA-DRA LAT2 IGLV1-51 TM6SF1 RSPH4A CLECL1 BTG2 APOBEC4 IGHV4-31 RP11-351I24.3 CASP10 MMP19 FOLR1 IGKV2-38 TCN2 IRF1 SOSTDC1 IGHV3-6 RGS16 TRBV3-1 IGLJ2
IRF9 IGKV3D-7 CD28 CFAP276 IGKJ3 ACKR1 IGLV5-37 IGKV1-37 SLAMF1 FBXW7 IL1B CRYGS DOCK2 IGHV3-20 SFMBT2 CXCL17 IGLV2-5 TOB1 IGHV3-41 CIMAP3 GPR31 CLEC7A EVI2A TRAV5 TRBV19
CD37 IGLV6-57 SCGB1D1 PEBP1P3 XXBAC-BPG541D20.6 RIIAD1 DEPP1 PTPRE IGHV1OR15-1 RP11-294C11.4 ENTPD1 C2 HAVCR2 CCR2 IGLV3-17 CPNE5 SLCO2B1 CD24P4 IGHV3-48 IGKV2D-30 C1orf87 TLR8 TUBA4B NPL CST1

Transcription factor: PRDM1 (PR/SET domain 1)
